# GO0006853 carnitine shuttle

Organism: Homo sapiens
Source: miEAA, miRWalk GO mature

microRNAs (19):
hsa-let-7b-5p hsa-miR-103a-3p hsa-miR-1229-3p hsa-miR-148b-3p hsa-miR-155-5p hsa-miR-16-5p hsa-miR-182-5p hsa-miR-186-5p hsa-miR-192-5p hsa-miR-197-3p hsa-miR-21-5p hsa-miR-29c-3p hsa-miR-30c-5p hsa-miR-335-5p hsa-miR-34a-5p hsa-miR-370-3p hsa-miR-378a-3p hsa-miR-615-3p hsa-miR-98-5p
